PMC4060771-170289.f1.pdf-230-SATB2 SATB2
Homo sapiens, Enrichr library Rummagene transcription factors

Study: PMC4060771
Set type: gene sets mined from supplementary tables of open-access papers
Resource: https://rummagene.com/

Genes (48):
SDR16C5, SDK1, SEC16A, SCGB2A2, SEC31A, SDC4, SEC14L4, SEC11A, SCARB2, SCRN2, SEC61B, SCARA3, SEC16B, SEC23B, SDF4, SCUBE2, SBDS, SEC13, SCAMP5, SCG3, SDC2, SCNN1A, SCCPDH, SCML4, SCN7A,
SBNO2, SCGB2A1, SEC31B, SBF2, SCHIP1, SCAMP2, SEC22C, SCAMP1, SCN3B, SCAND1, SEC61A2, SCN3A, SDC1, SCRN3, SEC22B, SEC14L1, SEC24D, SCLY, SCAF1, SCN8A, SBF1, SCAPER, SCG5
